Limb-girdle muscular dystrophy
Homo sapiens, Human Protein Atlas

Genes (39):
ANO5 CAPN3 CAV3 CRPPA DAG1 DES DNAJB6 DYSF FKRP FKTN GMPPB HMGCR HNRNPDL JAG2 LAMA2 LIMS2 LMNA MYOT PLEC POGLUT1 POMGNT1 POMGNT2 POMK POMT1 POMT2
POPDC1 POPDC3 PYROXD1 SGCA SGCB SGCD SGCG SNUPN TCAP TNPO3 TOR1AIP1 TRAPPC11 TRIM32 TTN
